Gene class: Elevated expression in Other brain neurons (cell type) (part 1 of 3)
Species: Homo sapiens
Database: Human Protein Atlas

Genes (1468):
- A1BG: (cell type enhanced, 5.5 nCPM)
- AARSD1: (group enriched, 27.6 nCPM)
- ABCB6: (group enriched, 21.2 nCPM)
- ABCF2: (group enriched, 15.6 nCPM)
- ABCG4: (cell type enhanced, 8.2 nCPM)
- ABHD16A (abhydrolase domain containing 16A, phospholipase): (group enriched, 25.1 nCPM)
- ABR: (cell type enhanced, 108.8 nCPM)
- AC011043.1: (cell type enhanced, 8.0 nCPM)
- AC145212.1: (group enriched, 58.0 nCPM)
- ACACA: (cell type enhanced, 329.3 nCPM)
- ACAD11: (cell type enhanced, 59.9 nCPM)
- ACHE: (cell type enhanced, 59.6 nCPM)
- ACOT4: (cell type enhanced, 1.6 nCPM)
- ACTL6B: (group enriched, 26.2 nCPM)
- ADAM11: (cell type enhanced, 13.1 nCPM)
- ADAM22: (cell type enhanced, 255.8 nCPM)
- ADAM23: (cell type enhanced, 245.7 nCPM)
- ADAM32: (cell type enhanced, 30.7 nCPM)
- ADAMTS13: (cell type enhanced, 9.4 nCPM)
- ADARB2: (cell type enhanced, 392.8 nCPM)
- ADCYAP1R1: (cell type enhanced, 44.1 nCPM)
- ADD2 (adducin 2): (cell type enhanced, 90.1 nCPM)
- ADGRA1: (cell type enhanced, 19.6 nCPM)
- ADGRB1: (cell type enhanced, 29.3 nCPM)
- ADGRB2: (cell type enhanced, 20.0 nCPM)
- ADGRB3: (cell type enhanced, 1914.8 nCPM)
- ADGRL1: (cell type enhanced, 54.9 nCPM)
- ADGRL3: (cell type enhanced, 1206.9 nCPM)
- ADRA1A: (cell type enhanced, 85.6 nCPM)
- ADRA1B: (cell type enhanced, 30.5 nCPM)
- AGAP2: (cell type enhanced, 14.4 nCPM)
- AGAP5 (ArfGAP with GTPase domain, ankyrin repeat and PH domain 5): (cell type enhanced, 6.2 nCPM)
- AGPAT1 (1-acylglycerol-3-phosphate O-acyltransferase 1): (cell type enhanced, 24.9 nCPM)
- AGPAT5: (cell type enhanced, 75.3 nCPM)
- AIRE: (cell type enhanced, 7.2 nCPM)
- AJAP1: (cell type enhanced, 56.1 nCPM)
- AK5: (cell type enhanced, 111.7 nCPM)
- AKAP6: (cell type enhanced, 651.0 nCPM)
- AKT3: (cell type enhanced, 455.8 nCPM)
- ALDOA: (cell type enhanced, 204.3 nCPM)
- ALDOC: (group enriched, 45.4 nCPM)
- ALG9: (cell type enhanced, 33.9 nCPM)
- ALKBH6: (cell type enhanced, 15.2 nCPM)
- AMACR: (cell type enhanced, 14.7 nCPM)
- AMER3 (APC membrane recruitment protein 3): (cell type enhanced, 10.8 nCPM)
- AMIGO1: (cell type enhanced, 12.4 nCPM)
- AMPH: (cell type enhanced, 201.9 nCPM)
- AMT (aminomethyltransferase): (cell type enhanced, 4.7 nCPM)
- ANK2: (cell type enhanced, 1483.3 nCPM)
- ANKHD1: (group enriched, 90.1 nCPM)
- ANKRD30B: (cell type enhanced, 38.4 nCPM)
- ANKRD30BL: (cell type enhanced, 379.2 nCPM)
- ANKRD34A: (cell type enhanced, 5.1 nCPM)
- ANKRD34C: (cell type enhanced, 2.8 nCPM)
- ANKRD55: (cell type enhanced, 78.6 nCPM)
- ANKS1B: (cell type enhanced, 1284.1 nCPM)
- ANO4 (anoctamin 4): (cell type enhanced, 222.0 nCPM)
- AP3B2: (cell type enhanced, 70.4 nCPM)
- AP3S2: (cell type enhanced, 51.3 nCPM)
- APBA1: (cell type enhanced, 234.0 nCPM)
- APBA2: (cell type enhanced, 68.1 nCPM)
- APC2: (cell type enhanced, 40.1 nCPM)
- APLP1: (cell type enhanced, 98.5 nCPM)
- ARHGAP23: (cell type enhanced, 19.8 nCPM)
- ARHGAP33: (cell type enhanced, 24.8 nCPM)
- ARHGAP36: (group enriched, 38.0 nCPM)
- ARHGAP44: (cell type enhanced, 273.6 nCPM)
- ARHGDIG: (cell type enhanced, 92.0 nCPM)
- ARK2C: (cell type enhanced, 56.9 nCPM)
- ARL17B: (cell type enhanced, 104.6 nCPM)
- ARPC4 (actin related protein 2/3 complex subunit 4): (cell type enhanced, 20.7 nCPM)
- AS3MT: (cell type enhanced, 12.7 nCPM)
- ASCL5: (cell type enhanced, 1.3 nCPM)
- ASIC1: (cell type enhanced, 19.2 nCPM)
- ASIC2: (cell type enhanced, 136.5 nCPM)
- ASNS: (cell type enhanced, 46.1 nCPM)
- ASPHD2: (cell type enhanced, 17.3 nCPM)
- ASPNAT: (cell type enhanced, 32.1 nCPM)
- ASPRV1 (aspartic peptidase retroviral like 1): (cell type enhanced, 1.3 nCPM)
- ASTN1: (cell type enhanced, 207.0 nCPM)
- ASXL3: (cell type enhanced, 109.2 nCPM)
- ATAT1: (cell type enhanced, 17.8 nCPM)
- ATCAY: (cell type enhanced, 113.1 nCPM)
- ATF7: (cell type enhanced, 46.7 nCPM)
- ATG9A: (cell type enhanced, 16.2 nCPM)
- ATL1: (cell type enhanced, 171.2 nCPM)
- ATOH7 (atonal bHLH transcription factor 7): (cell type enhanced, 1.2 nCPM)
- ATP13A2: (cell type enhanced, 83.3 nCPM)
- ATP1A3 (ATPase Na+/K+ transporting subunit alpha 3): (group enriched, 180.2 nCPM)
- ATP6V0C: (cell type enhanced, 308.2 nCPM)
- ATP6V0E2: (cell type enhanced, 140.5 nCPM)
- ATP6V1G2: (cell type enhanced, 43.0 nCPM)
- ATP8A2: (cell type enhanced, 711.3 nCPM)
- AVP: (group enriched, 757.0 nCPM)
- B3GALNT1: (cell type enhanced, 50.9 nCPM)
- B3GALNT2: (cell type enhanced, 51.5 nCPM)
- B3GALT2: (cell type enhanced, 20.3 nCPM)
- B3GALT4: (cell type enhanced, 5.5 nCPM)
- B3GALT5: (cell type enhanced, 31.2 nCPM)
- B4GALNT1 (beta-1,4-N-acetyl-galactosaminyltransferase 1): (cell type enhanced, 32.4 nCPM)
- B4GALNT4: (cell type enhanced, 40.0 nCPM)
- B4GAT1: (cell type enhanced, 121.7 nCPM)
- BABAM1: (cell type enhanced, 28.0 nCPM)
- BACC1: (cell type enhanced, 11.7 nCPM)
- BAIAP3: (cell type enhanced, 113.7 nCPM)
- BBS1: (group enriched, 32.7 nCPM)
- BBS5 (Bardet-Biedl syndrome 5): (cell type enhanced, 38.0 nCPM)
- BCAP29: (cell type enhanced, 58.5 nCPM)
- BCKDHA: (cell type enhanced, 8.8 nCPM)
- BCL2L14: (cell type enhanced, 31.7 nCPM)
- BDH1: (cell type enhanced, 50.6 nCPM)
- BEND6 (BEN domain containing 6): (cell type enhanced, 77.8 nCPM)
- BEX1: (cell type enhanced, 257.0 nCPM)
- BGLAP: (cell type enhanced, 1.6 nCPM)
- BHLHA9: (cell type enhanced, 1.5 nCPM)
- BIVM: (group enriched, 66.4 nCPM)
- BLOC1S5: (cell type enhanced, 3.0 nCPM)
- BLOC1S6: (cell type enhanced, 49.4 nCPM)
- BMERB1: (cell type enhanced, 126.5 nCPM)
- BOLA2B: (cell type enhanced, 5.1 nCPM)
- BORCS5: (cell type enhanced, 71.3 nCPM)
- BORCS7: (cell type enhanced, 29.5 nCPM)
- BRINP1: (cell type enhanced, 182.0 nCPM)
- BRINP2: (cell type enhanced, 59.2 nCPM)
- BRINP3 (BMP/retinoic acid inducible neural specific 3): (cell type enhanced, 518.6 nCPM)
- BRSK1: (cell type enhanced, 32.2 nCPM)
- BRSK2: (cell type enhanced, 40.6 nCPM)
- BSN: (cell type enhanced, 57.0 nCPM)
- BSX (brain specific homeobox): (cell type enhanced, 1.7 nCPM)
- BTBD7: (cell type enhanced, 105.5 nCPM)
- BTNL2: (cell type enhanced, 1.1 nCPM)
- BX664615.2: (cell type enhanced, 6.3 nCPM)
- C11orf87: (group enriched, 17.5 nCPM)
- C17orf78: (cell type enhanced, 4.4 nCPM)
- C1GALT1C1: (cell type enhanced, 13.0 nCPM)
- C1orf216: (cell type enhanced, 19.8 nCPM)
- C1QTNF3: (cell type enhanced, 8.1 nCPM)
- C1QTNF4: (cell type enhanced, 31.4 nCPM)
- C2: (cell type enhanced, 8.5 nCPM)
- C2CD4C: (cell type enhanced, 17.7 nCPM)
- C2orf80: (cell type enhanced, 30.7 nCPM)
- C4orf50: (cell type enhanced, 36.3 nCPM)
- C6orf47: (cell type enhanced, 3.9 nCPM)
- C7orf25: (group enriched, 8.1 nCPM)
- CABP7: (cell type enhanced, 5.4 nCPM)
- CACFD1: (cell type enhanced, 6.9 nCPM)
- CACNA1A (calcium voltage-gated channel subunit alpha1 A): (cell type enhanced, 289.5 nCPM)
- CACNA1B: (cell type enhanced, 515.8 nCPM)
- CACNA1C: (cell type enhanced, 504.7 nCPM)
- CACNA1E (calcium voltage-gated channel subunit alpha1 E): (cell type enhanced, 270.9 nCPM)
- CACNA1I: (cell type enhanced, 11.4 nCPM)
- CACNA2D2: (cell type enhanced, 62.7 nCPM)
- CACNG2: (cell type enhanced, 75.1 nCPM)
- CACNG4: (cell type enhanced, 38.7 nCPM)
- CACNG8: (cell type enhanced, 53.9 nCPM)
- CADM2: (cell type enhanced, 2714.0 nCPM)
- CADM3: (cell type enhanced, 70.7 nCPM)
- CADPS: (cell type enhanced, 1076.5 nCPM)
- CALB1: (cell type enhanced, 48.7 nCPM)
- CALB2: (cell type enhanced, 113.7 nCPM)
- CALHM1 (calcium homeostasis modulator 1): (cell type enhanced, 1.4 nCPM)
- CALN1: (cell type enhanced, 259.2 nCPM)
- CALY (calcyon neuron specific vesicular protein): (cell type enhanced, 787.3 nCPM)
- CAMK1G: (cell type enhanced, 14.4 nCPM)
- CAMK2A: (cell type enhanced, 80.0 nCPM)
- CAMK2B: (cell type enhanced, 173.8 nCPM)
- CAMK2N2: (cell type enhanced, 96.2 nCPM)
- CAMK4: (cell type enhanced, 158.5 nCPM)
- CAMKV: (cell type enhanced, 36.4 nCPM)
- CAND2 (cullin associated and neddylation dissociated 2 (putative)): (cell type enhanced, 25.3 nCPM)
- CAPRIN2: (cell type enhanced, 162.9 nCPM)
- CARMIL2: (cell type enhanced, 21.2 nCPM)
- CARMIL3: (group enriched, 11.9 nCPM)
- CARTPT: (group enriched, 100.6 nCPM)
- CASKIN1: (cell type enhanced, 35.2 nCPM)
- CASP8AP2: (cell type enhanced, 31.0 nCPM)
- CATSPERQ: (cell type enhanced, 2.0 nCPM)
- CBLN2: (cell type enhanced, 7.8 nCPM)
- CBLN4: (cell type enhanced, 29.2 nCPM)
- CBY3: (cell type enhanced, 2.8 nCPM)
- CC2D1A: (cell type enhanced, 53.0 nCPM)
- CCDC144A: (cell type enhanced, 22.1 nCPM)
- CCDC184: (cell type enhanced, 13.6 nCPM)
- CCDC85A: (cell type enhanced, 181.8 nCPM)
- CCDC92: (cell type enhanced, 109.8 nCPM)
- CCK: (cell type enhanced, 42.7 nCPM)
- CCPG1: (cell type enhanced, 220.8 nCPM)
- CCR6: (cell type enhanced, 2.1 nCPM)
- CD200: (cell type enhanced, 101.6 nCPM)
- CD59 (CD59 molecule (CD59 blood group)): (cell type enhanced, 82.9 nCPM)
- CDC42: (cell type enhanced, 129.6 nCPM)
- CDH10: (cell type enhanced, 126.5 nCPM)
- CDH12: (cell type enhanced, 701.2 nCPM)
- CDH18: (cell type enhanced, 900.2 nCPM)
- CDH4: (cell type enhanced, 168.5 nCPM)
- CDH7: (cell type enhanced, 69.1 nCPM)
- CDH8 (cadherin 8): (cell type enhanced, 326.1 nCPM)
- CDH9: (group enriched, 206.3 nCPM)
- CDIP1: (cell type enhanced, 45.3 nCPM)
- CDK3: (cell type enhanced, 3.1 nCPM)
- CDK5R1: (cell type enhanced, 42.1 nCPM)
- CDK5R2: (cell type enhanced, 28.6 nCPM)
- CDKL2: (cell type enhanced, 60.2 nCPM)
- CDRT4: (cell type enhanced, 62.5 nCPM)
- CEACAM21: (cell type enhanced, 5.3 nCPM)
- CELF3: (cell type enhanced, 37.2 nCPM)
- CELF4 (CUGBP Elav-like family member 4): (cell type enhanced, 372.4 nCPM)
- CELF5: (cell type enhanced, 145.5 nCPM)
- CELF6: (cell type enhanced, 3.0 nCPM)
- CELSR3 (cadherin EGF LAG seven-pass G-type receptor 3): (cell type enhanced, 11.2 nCPM)
- CEND1: (cell type enhanced, 58.2 nCPM)
- CENPS: (cell type enhanced, 8.2 nCPM)
- CENPVL3: (cell type enhanced, 7.6 nCPM)
- CEP170: (cell type enhanced, 137.1 nCPM)
- CEP43: (cell type enhanced, 65.4 nCPM)
- CEP63: (cell type enhanced, 46.9 nCPM)
- CERS1: (cell type enhanced, 46.8 nCPM)
- CFC1: (cell type enhanced, 30.8 nCPM)
- CFP: (cell type enhanced, 1.6 nCPM)
- CHD1L (chromodomain helicase DNA binding protein 1 like): (cell type enhanced, 34.1 nCPM)
- CHD4: (cell type enhanced, 56.1 nCPM)
- CHD5: (cell type enhanced, 73.2 nCPM)
- CHKB (choline kinase beta): (cell type enhanced, 39.8 nCPM)
- CHL1: (cell type enhanced, 553.0 nCPM)
- CHMP4A (charged multivesicular body protein 4A): (group enriched, 11.1 nCPM)
- CHRM2: (cell type enhanced, 206.1 nCPM)
- CHRM5: (cell type enhanced, 44.0 nCPM)
- CHRNA7: (cell type enhanced, 46.2 nCPM)
- CHRNB1: (cell type enhanced, 3.0 nCPM)
- CHRNB2: (cell type enhanced, 8.6 nCPM)
- CHRNB3: (cell type enhanced, 5.4 nCPM)
- CHST1: (cell type enhanced, 24.4 nCPM)
- CHSY3: (cell type enhanced, 188.4 nCPM)
- CIT: (cell type enhanced, 103.7 nCPM)
- CLEC2L: (cell type enhanced, 54.9 nCPM)
- CLEC4A: (cell type enhanced, 2.5 nCPM)
- CLIP3: (cell type enhanced, 62.4 nCPM)
- CLN3: (cell type enhanced, 11.2 nCPM)
- CLSTN2: (cell type enhanced, 488.1 nCPM)
- CLSTN3: (cell type enhanced, 90.7 nCPM)
- CLVS1: (cell type enhanced, 181.4 nCPM)
- CLVS2: (cell type enhanced, 69.2 nCPM)
- CMC2: (cell type enhanced, 84.7 nCPM)
- CMTM1: (cell type enhanced, 13.7 nCPM)
- CMTR2: (cell type enhanced, 21.1 nCPM)
- CNGA3: (cell type enhanced, 11.5 nCPM)
- CNIH2: (cell type enhanced, 52.0 nCPM)
- CNNM1: (cell type enhanced, 53.4 nCPM)
- CNR1: (cell type enhanced, 62.4 nCPM)
- CNTN1: (cell type enhanced, 734.3 nCPM)
- CNTN5: (cell type enhanced, 469.1 nCPM)
- CNTN6: (cell type enhanced, 72.3 nCPM)
- CNTNAP1: (cell type enhanced, 41.0 nCPM)
- CNTNAP2: (cell type enhanced, 2546.3 nCPM)
- CNTNAP5: (cell type enhanced, 470.0 nCPM)
- COG5: (cell type enhanced, 151.5 nCPM)
- COL11A2 (collagen type XI alpha 2 chain): (cell type enhanced, 2.8 nCPM)
- COL6A5: (group enriched, 5.7 nCPM)
- COL6A6: (cell type enhanced, 74.0 nCPM)
- COQ8A: (cell type enhanced, 37.0 nCPM)
- CORO6: (cell type enhanced, 49.1 nCPM)
- CORO7: (cell type enhanced, 15.0 nCPM)
- CORT: (cell type enhanced, 3.3 nCPM)
- CPEB1 (cytoplasmic polyadenylation element binding protein 1): (cell type enhanced, 39.5 nCPM)
- CPLX1: (cell type enhanced, 36.5 nCPM)
- CPLX2: (cell type enhanced, 77.2 nCPM)
- CPNE6: (cell type enhanced, 14.0 nCPM)
- CPNE7: (cell type enhanced, 23.5 nCPM)
- CPNE9 (copine family member 9): (cell type enhanced, 16.3 nCPM)
- CPT1B (carnitine palmitoyltransferase 1B): (cell type enhanced, 5.9 nCPM)
- CPT1C: (cell type enhanced, 40.6 nCPM)
- CREG2: (cell type enhanced, 32.4 nCPM)
- CRELD1: (cell type enhanced, 42.3 nCPM)
- CRLS1: (cell type enhanced, 36.1 nCPM)
- CRMP1: (cell type enhanced, 94.8 nCPM)
- CRYGD: (cell type enhanced, 1.9 nCPM)
- CSMD1: (cell type enhanced, 2052.0 nCPM)
- CSMD2: (cell type enhanced, 353.9 nCPM)
- CSMD3: (group enriched, 1019.8 nCPM)
- CSPG5: (cell type enhanced, 39.3 nCPM)
- CSRNP3 (cysteine and serine rich nuclear protein 3): (cell type enhanced, 354.1 nCPM)
- CTDNEP1: (cell type enhanced, 19.0 nCPM)
- CTIF: (cell type enhanced, 168.4 nCPM)
- CTNNA2 (catenin alpha 2): (cell type enhanced, 1832.8 nCPM)
- CTNND2: (cell type enhanced, 880.8 nCPM)
- CTXN1: (cell type enhanced, 59.8 nCPM)
- CTXN3: (cell type enhanced, 7.2 nCPM)
- CXXC4: (cell type enhanced, 70.7 nCPM)
- CYP46A1: (cell type enhanced, 64.3 nCPM)
- DAB1: (cell type enhanced, 668.1 nCPM)
- DCAF11 (DDB1 and CUL4 associated factor 11): (cell type enhanced, 10.0 nCPM)
- DCAF12L2: (cell type enhanced, 4.3 nCPM)
- DCAF15: (cell type enhanced, 9.4 nCPM)
- DCAF7: (cell type enhanced, 52.5 nCPM)
- DCC (DCC netrin 1 receptor): (cell type enhanced, 646.5 nCPM)
- DCHS2: (cell type enhanced, 56.3 nCPM)
- DCLK1: (cell type enhanced, 695.6 nCPM)
- DCLK2: (cell type enhanced, 229.3 nCPM)
- DCTN1: (cell type enhanced, 45.5 nCPM)
- DCX: (cell type enhanced, 64.5 nCPM)
- DDX24: (cell type enhanced, 271.6 nCPM)
- DDX39B: (group enriched, 45.0 nCPM)
- DDX47: (cell type enhanced, 9.4 nCPM)
- DDX51: (cell type enhanced, 11.7 nCPM)
- DEMA1: (cell type enhanced, 25.5 nCPM)
- DEPDC5: (group enriched, 23.9 nCPM)
- DGAT1: (cell type enhanced, 11.9 nCPM)
- DGKB: (cell type enhanced, 655.1 nCPM)
- DGKK: (cell type enhanced, 13.5 nCPM)
- DHPS (deoxyhypusine synthase): (cell type enhanced, 23.9 nCPM)
- DHRS11: (cell type enhanced, 14.0 nCPM)
- DIABLO: (cell type enhanced, 22.5 nCPM)
- DIRAS1: (cell type enhanced, 13.9 nCPM)
- DIRAS2: (cell type enhanced, 53.3 nCPM)
- DIRAS3: (cell type enhanced, 118.1 nCPM)
- DISP2: (cell type enhanced, 34.3 nCPM)
- DKK2: (cell type enhanced, 21.4 nCPM)
- DLEU7: (cell type enhanced, 37.6 nCPM)
- DLG2 (discs large MAGUK scaffold protein 2): (cell type enhanced, 2372.4 nCPM)
- DLGAP2: (group enriched, 389.5 nCPM)
- DLGAP3: (cell type enhanced, 32.3 nCPM)
- DLL1: (cell type enhanced, 13.2 nCPM)
- DLL3: (cell type enhanced, 12.2 nCPM)
- DLX1: (group enriched, 19.4 nCPM)
- DLX2: (cell type enhanced, 5.6 nCPM)
- DMRTC1 (DMRT like family C1): (cell type enhanced, 1.1 nCPM)
- DMRTC1B: (cell type enhanced, 2.1 nCPM)
- DNAAF19: (cell type enhanced, 2.3 nCPM)
- DNAAF4: (cell type enhanced, 68.0 nCPM)
- DNAJA3: (cell type enhanced, 27.9 nCPM)
- DNAJC25: (cell type enhanced, 21.1 nCPM)
- DNAJC28: (cell type enhanced, 4.1 nCPM)
- DNAJC6: (cell type enhanced, 306.9 nCPM)
- DNASE1L2: (cell type enhanced, 2.8 nCPM)
- DNER: (cell type enhanced, 321.6 nCPM)
- DNM1: (cell type enhanced, 179.4 nCPM)
- DNM3: (cell type enhanced, 598.4 nCPM)
- DOC2B: (cell type enhanced, 14.0 nCPM)
- DOCK3: (cell type enhanced, 765.7 nCPM)
- DOK5: (cell type enhanced, 89.0 nCPM)
- DPF1: (cell type enhanced, 24.0 nCPM)
- DPYSL2: (cell type enhanced, 352.3 nCPM)
- DPYSL4: (cell type enhanced, 15.4 nCPM)
- DPYSL5: (cell type enhanced, 84.0 nCPM)
- DRD2: (cell type enhanced, 27.3 nCPM)
- DRD3: (cell type enhanced, 11.6 nCPM)
- DRD5: (cell type enhanced, 3.0 nCPM)
- DRP2: (cell type enhanced, 15.7 nCPM)
- DSCAM: (cell type enhanced, 1355.6 nCPM)
- DSEL: (cell type enhanced, 37.9 nCPM)
- DUS4L: (cell type enhanced, 8.8 nCPM)
- DUSP14: (cell type enhanced, 12.1 nCPM)
- DUSP26: (cell type enhanced, 39.7 nCPM)
- DUSP8: (cell type enhanced, 20.3 nCPM)
- DYNC1I1: (cell type enhanced, 573.7 nCPM)
- DYRK1B: (cell type enhanced, 10.2 nCPM)
- EBP: (cell type enhanced, 13.8 nCPM)
- ECE2: (cell type enhanced, 126.2 nCPM)
- ECEL1: (cell type enhanced, 62.6 nCPM)
- EDC4: (cell type enhanced, 15.7 nCPM)
- EDIL3: (cell type enhanced, 260.2 nCPM)
- EEF1A2: (cell type enhanced, 133.8 nCPM)
- EEF1AKMT4 (EEF1A lysine methyltransferase 4): (cell type enhanced, 4.0 nCPM)
- EEF1G: (cell type enhanced, 57.0 nCPM)
- EEF2K: (cell type enhanced, 32.9 nCPM)
- EEFSEC: (cell type enhanced, 51.5 nCPM)
- EFNB3: (cell type enhanced, 21.6 nCPM)
- EGFL8: (cell type enhanced, 3.4 nCPM)
- EGLN1: (cell type enhanced, 49.6 nCPM)
- EID2B: (cell type enhanced, 25.1 nCPM)
- EIF3C: (cell type enhanced, 51.0 nCPM)
- EIF4A1: (cell type enhanced, 53.8 nCPM)
- EIF4E3: (cell type enhanced, 12.0 nCPM)
- ELAVL2: (cell type enhanced, 353.3 nCPM)
- ELAVL3: (group enriched, 98.2 nCPM)
- ELAVL4: (cell type enhanced, 153.8 nCPM)
- ELFN1: (cell type enhanced, 14.0 nCPM)
- ELMOD1: (cell type enhanced, 104.1 nCPM)
- ELOVL4: (cell type enhanced, 64.3 nCPM)
- EML6: (cell type enhanced, 219.0 nCPM)
- EN1: (cell type enhanced, 3.1 nCPM)
- ENO2 (enolase 2): (cell type enhanced, 131.7 nCPM)
- ENOX1 (ecto-NOX disulfide-thiol exchanger 1): (cell type enhanced, 300.6 nCPM)
- ENSG00000251357: (cell type enhanced, 3.1 nCPM)
- ENSG00000259066: (cell type enhanced, 4.0 nCPM)
- ENSG00000260836: (cell type enhanced, 1.4 nCPM)
- ENSG00000261130: (cell type enhanced, 2.2 nCPM)
- ENSG00000268533: (cell type enhanced, 19.6 nCPM)
- ENSG00000279073: (cell type enhanced, 10.1 nCPM)
- ENSG00000285920: (group enriched, 2.7 nCPM)
- ENSG00000285953: (cell type enhanced, 14.7 nCPM)
- ENTREP2: (cell type enhanced, 135.3 nCPM)
- ENTREP3: (cell type enhanced, 16.5 nCPM)
- EPDR1 (ependymin related 1): (cell type enhanced, 91.6 nCPM)
- EPHA3: (cell type enhanced, 80.8 nCPM)
- EPHA5: (cell type enhanced, 205.9 nCPM)
- EPHA6: (group enriched, 709.8 nCPM)
- EPHA7: (cell type enhanced, 118.5 nCPM)
- EPHA8: (cell type enhanced, 4.5 nCPM)
- EPHB1: (cell type enhanced, 121.0 nCPM)
- EPX: (cell type enhanced, 3.2 nCPM)
- ERAS: (cell type enhanced, 2.2 nCPM)
- ERC2: (cell type enhanced, 1049.6 nCPM)
- ERCC5: (group enriched, 35.9 nCPM)
- EXOSC3: (cell type enhanced, 23.3 nCPM)
- EXOSC4: (cell type enhanced, 7.9 nCPM)
- FAIM2: (cell type enhanced, 148.6 nCPM)
- FAM131B: (cell type enhanced, 8.4 nCPM)
- FAM163B: (cell type enhanced, 11.6 nCPM)
- FAM171B: (cell type enhanced, 143.4 nCPM)
- FAM220A: (cell type enhanced, 3.4 nCPM)
- FAM237A: (group enriched, 2.4 nCPM)
- FAM241B: (cell type enhanced, 28.9 nCPM)
- FAM24B (family with sequence similarity 24 member B): (cell type enhanced, 8.5 nCPM)
- FAM43B: (cell type enhanced, 13.1 nCPM)
- FAM47E: (cell type enhanced, 15.9 nCPM)
- FAN1 (FANCD2 and FANCI associated nuclease 1): (cell type enhanced, 43.0 nCPM)
- FAXC: (cell type enhanced, 57.4 nCPM)
- FBLL1: (cell type enhanced, 13.7 nCPM)
- FBXL16: (cell type enhanced, 24.1 nCPM)
- FBXO41: (cell type enhanced, 26.8 nCPM)
- FBXO44: (cell type enhanced, 50.8 nCPM)
- FEZF1: (cell type enhanced, 3.4 nCPM)
- FGF14: (cell type enhanced, 1401.8 nCPM)
- FGF17: (cell type enhanced, 8.6 nCPM)
- FGF22: (cell type enhanced, 5.8 nCPM)
- FIGN: (cell type enhanced, 298.0 nCPM)
- FKBP2 (FKBP prolyl isomerase 2): (cell type enhanced, 50.1 nCPM)
- FKBPL: (cell type enhanced, 1.2 nCPM)
- FNDC10 (fibronectin type III domain containing 10): (cell type enhanced, 24.5 nCPM)
- FNDC9: (cell type enhanced, 13.0 nCPM)
- FNIP1: (group enriched, 139.5 nCPM)
- FOXG1: (cell type enhanced, 11.1 nCPM)
- FOXO6: (cell type enhanced, 5.8 nCPM)
- FPGT: (cell type enhanced, 27.2 nCPM)
- FRMD4A: (cell type enhanced, 1235.5 nCPM)
- FRMPD4: (cell type enhanced, 332.2 nCPM)
- FRRS1L: (cell type enhanced, 198.6 nCPM)
- FSD1: (cell type enhanced, 31.1 nCPM)
- FSTL5: (cell type enhanced, 506.0 nCPM)
- FXYD6: (cell type enhanced, 3.8 nCPM)
- FXYD7: (cell type enhanced, 33.3 nCPM)
- GABBR1 (gamma-aminobutyric acid type B receptor subunit 1): (cell type enhanced, 94.5 nCPM)
- GABBR2: (cell type enhanced, 125.4 nCPM)
- GABRA1 (gamma-aminobutyric acid type A receptor subunit alpha1): (group enriched, 71.8 nCPM)
- GABRA2: (cell type enhanced, 199.3 nCPM)
- GABRA3: (cell type enhanced, 61.6 nCPM)
- GABRA4: (cell type enhanced, 59.3 nCPM)
- GABRB1: (cell type enhanced, 739.4 nCPM)
- GABRB3: (cell type enhanced, 430.4 nCPM)
- GABRG1: (cell type enhanced, 78.0 nCPM)
- GABRG2: (cell type enhanced, 161.1 nCPM)
- GABRG3: (cell type enhanced, 683.3 nCPM)
- GABRQ (gamma-aminobutyric acid type A receptor subunit theta): (cell type enhanced, 23.5 nCPM)
- GAD1: (group enriched, 168.8 nCPM)
- GAD2: (cell type enhanced, 145.9 nCPM)
- GAL3ST3: (cell type enhanced, 5.2 nCPM)
- GALNT13: (cell type enhanced, 580.1 nCPM)
- GALNT16: (cell type enhanced, 52.6 nCPM)
- GALNT9: (cell type enhanced, 17.0 nCPM)
- GALNTL6: (cell type enhanced, 934.1 nCPM)
- GALR3: (cell type enhanced, 1.9 nCPM)
- GALT (galactose-1-phosphate uridylyltransferase): (cell type enhanced, 27.8 nCPM)
- GAP43: (cell type enhanced, 248.7 nCPM)
- GBGT1: (cell type enhanced, 4.0 nCPM)
- GBX2: (cell type enhanced, 2.7 nCPM)
- GCK: (cell type enhanced, 16.8 nCPM)
- GDAP1: (cell type enhanced, 362.6 nCPM)
- GDAP1L1: (cell type enhanced, 28.4 nCPM)
- GDPD1: (cell type enhanced, 55.2 nCPM)
- GET1: (cell type enhanced, 63.2 nCPM)
- GET4: (group enriched, 18.2 nCPM)
- GHRH (growth hormone releasing hormone): (cell type enriched, 11.3 nCPM)
- GHSR (growth hormone secretagogue receptor): (cell type enhanced, 2.2 nCPM)
- GLB1L3: (cell type enhanced, 21.5 nCPM)
- GLP1R: (cell type enhanced, 10.8 nCPM)
- GLRA1: (cell type enhanced, 18.5 nCPM)
- GLRA2: (cell type enhanced, 61.7 nCPM)
- GLRA3: (cell type enhanced, 72.9 nCPM)
- GLRB: (cell type enhanced, 86.2 nCPM)
- GMPR2: (cell type enhanced, 13.7 nCPM)
- GNAO1 (G protein subunit alpha o1): (cell type enhanced, 238.6 nCPM)
